Curated Gene Ontology annotations of one organism
Evidence codes: IDA direct assay; ISS sequence or structural similarity

amino-acid racemase activity (molecular function, GO:0047661)
- hpbD (4-hydroxyproline betaine 2-epimerase): enables, IDA PMID:24056934

magnesium ion binding (molecular function, GO:0000287)
- hpbD: enables, IDA PMID:24056934

racemase and epimerase activity, acting on amino acids and derivatives (molecular function, GO:0016855)
- hpbD: enables, IDA PMID:24056934

amino-acid betaine catabolic process (biological process, GO:0006579)
- hpbD: involved in, ISS PMID:24056934

Organism: Salipiger bermudensis HTCC2601
